Relations of Homo sapiens SELENOT in MSigDB transcription factor motif sets, through Pathway Commons

SELENOT has its expression controlled by NRF1; YY1.